Phenotype: Chorioretinal dystrophy
Species: Homo sapiens
Database: Human Phenotype Ontology gene annotations
Identifier: HP:0001135
Parent terms: is a Abnormal chorioretinal morphology; is a Retinal dystrophy

Genes with this phenotype in their diseases (3):
- PNPLA6 (patatin like domain 6, lysophospholipase): Boucher-Neuhauser syndrome (OMIM:215470, 8/9); Ataxia-hypogonadism-choroidal dystrophy syndrome (ORPHA:1180, very frequent)
- UBE3B (ubiquitin protein ligase E3B): Oculocerebrofacial syndrome, Kaufman type (ORPHA:2707, occasional)
- VPS13B (vacuolar protein sorting 13 homolog B): Cohen syndrome (ORPHA:193, very frequent); Cohen syndrome (OMIM:216550)
